# ciliary transition zone assembly

Organism: Caenorhabditis elegans
Source: Gene Ontology annotations
Aspect: biological process
Evidence codes: IMP mutant phenotype

The aggregation, arrangement and bonding together of a set of components to form a ciliary transition zone.

Genes annotated directly (1):
- grdn-1 (Girdin homolog): involved in, IMP PMID:27623382

Identifier: GO:1905349
Synonyms: cilial transition zone assembly; cilial transition zone formation; ciliary transition zone formation; cilium transition zone assembly; cilium transition zone formation
Parent terms: is a cellular component assembly; part of cilium assembly
